# CYGB

Organism: Homo sapiens
Source: Harmonizome dataset Pathway Commons Protein-Protein Interactions
Set type: interacting protein
Association: protein-protein associations from low-throughput or high-throughput protein-protein interaction data
Measurement: association by data aggregation

cytoglobin. This gene encodes a globin protein found in vertebrate cells. The encoded protein is described as a hexacoordinate hemoglobin which binds ligand differently from the pentacoordinate hemoglobins involved in oxygen transport, and may be involved in protection during oxidative stress. This gene is located on chromosome 17 in the same region as a retinal gene which is mutated in progressive rod-cone degeneration, but in the opposite orientation. [provided by RefSeq, Jan 2012] (NCBI Entrez Gene Database, 114757)

Genes (3):
ATP13A2 ONECUT1 SH3KBP1

Link: http://www.ncbi.nlm.nih.gov/gene/114757
